death receptor binding (GO:0005123)
Mus musculus, miEAA, GO Annotations indirect mature

microRNAs (102):
mmu-miR-329-3p, mmu-miR-384-3p, mmu-miR-466e-3p, mmu-miR-466p-3p, mmu-miR-3101-5p, mmu-miR-297a-5p, mmu-miR-362-3p, mmu-miR-434-3p, mmu-miR-5135, mmu-miR-431-5p, mmu-miR-503-5p, mmu-miR-709, mmu-miR-181b-5p, mmu-miR-339-5p, mmu-miR-290a-5p, mmu-miR-665-3p, mmu-miR-466k, mmu-miR-136-5p, mmu-miR-669n, mmu-miR-539-3p, mmu-miR-758-3p, mmu-miR-292a-5p, mmu-miR-466d-3p, mmu-miR-467h, mmu-miR-466l-5p,
mmu-miR-1198-5p, mmu-miR-712-5p, mmu-miR-544-5p, mmu-miR-10b-5p, mmu-miR-466p-5p, mmu-miR-381-3p, mmu-miR-181a-5p, mmu-miR-451a, mmu-miR-466i-3p, mmu-miR-5129-5p, mmu-miR-484, mmu-miR-19b-3p, mmu-miR-467g, mmu-miR-669e-5p, mmu-miR-124-3p, mmu-miR-298-5p, mmu-miR-1895, mmu-miR-1195, mmu-miR-134-5p, mmu-miR-3095-5p, mmu-miR-466b-3p, mmu-miR-324-3p, mmu-miR-1971, mmu-miR-1981-5p, mmu-miR-1199-5p,
mmu-miR-706, mmu-miR-467e-5p, mmu-miR-3079-5p, mmu-miR-466f-3p, mmu-miR-21a-5p, mmu-miR-3089-5p, mmu-miR-466a-5p, mmu-miR-1896, mmu-miR-511-3p, mmu-miR-466o-3p, mmu-miR-495-3p, mmu-miR-693-3p, mmu-miR-155-5p, mmu-miR-539-5p, mmu-miR-362-5p, mmu-miR-129-1-3p, mmu-miR-26a-5p, mmu-miR-3097-3p, mmu-miR-10a-5p, mmu-miR-466e-5p, mmu-miR-466a-3p, mmu-miR-297b-3p, mmu-miR-129-2-3p, mmu-miR-717, mmu-miR-5119,
mmu-miR-297c-5p, mmu-miR-3471, mmu-miR-1903, mmu-miR-466d-5p, mmu-miR-3082-5p, mmu-miR-3473d, mmu-miR-1192, mmu-miR-466m-3p, mmu-miR-876-5p, mmu-miR-1187, mmu-miR-509-5p, mmu-miR-1b-5p, mmu-miR-3067-5p, mmu-miR-3072-3p, mmu-miR-343, mmu-miR-129-5p, mmu-miR-490-5p, mmu-miR-3075-5p, mmu-miR-674-5p, mmu-miR-149-5p, mmu-miR-466i-5p, mmu-miR-208a-5p, mmu-miR-466c-3p, mmu-miR-30e-5p, mmu-miR-297b-5p,
mmu-miR-466h-3p, mmu-miR-466f
